Organism: Rattus norvegicus
Source: miEAA, GO Annotations indirect mature

microRNAs (1):
rno-miR-141-3p

microRNA set: crossed form four-way junction DNA binding (GO:0000402)
